Gene list: GAS6
Species: Homo sapiens
Database: Enrichr library BioPlex 2017
Set type: proteins that physically interact with the named protein or belong to its complex
Resource: http://bioplex.hms.harvard.edu/

Genes (20):
- ADAM32 (ADAM metallopeptidase domain 32)
- ATP1B4 (ATPase Na+/K+ transporting family member beta 4)
- CD1B (CD1b molecule)
- CLEC12A (C-type lectin domain family 12 member A)
- CLEC2D (C-type lectin domain family 2 member D)
- CPA2 (carboxypeptidase A2)
- CPA5 (carboxypeptidase A5)
- GALNT6 (polypeptide N-acetylgalactosaminyltransferase 6)
- GML (glycosylphosphatidylinositol anchored molecule like)
- HLA-E (major histocompatibility complex, class I, E)
- LYZL2 (lysozyme like 2)
- MPPE1 (metallophosphoesterase 1)
- NTNG1 (netrin G1)
- PCDHA3 (protocadherin alpha 3)
- PCDHB16 (protocadherin beta 16)
- PCDHB5 (protocadherin beta 5)
- RTBDN (retbindin)
- TCTN2 (tectonic family member 2)
- TMED6 (transmembrane p24 trafficking protein 6)
- TMPRSS11B (transmembrane serine protease 11B)
